NONMMUG017813
Mus musculus, miEAA, NPInter mature

microRNAs (10):
- mmu-miR-130b-3p
- mmu-miR-19a-3p
- mmu-miR-19b-3p
- mmu-miR-301a-3p
- mmu-miR-301b-3p
- mmu-miR-378a-3p
- mmu-miR-6341
- mmu-miR-6382
- mmu-miR-6389
- mmu-miR-721
